# h3k4me3

Organism: Homo sapiens
Source: Harmonizome dataset GeneRIF Biological Term Annotations
Set type: biological term
Association: gene-biological term associations from literature-supported statements describing functions of genes
Measurement: association by literature curation

Genes (38):
- AMD1 (adenosylmethionine decarboxylase 1)
- ARG2 (arginase 2)
- ASH2L (ASH2 like, histone lysine methyltransferase complex subunit)
- BPTF (bromodomain PHD finger transcription factor)
- CIITA (class II major histocompatibility complex transactivator)
- CXXC1 (CXXC finger protein 1)
- EMSY (EMSY transcriptional repressor, BRCA2 interacting)
- FOXA1 (forkhead box A1)
- FOXA3 (forkhead box A3)
- H3-4 (H3.4 histone, cluster member)
- H3C6 (H3 clustered histone 6)
- HLA-DRA (major histocompatibility complex, class II, DR alpha)
- IL17A (interleukin 17A)
- IL6 (interleukin 6)
- ING1 (inhibitor of growth family member 1)
- ING4 (inhibitor of growth family member 4)
- KAT7 (lysine acetyltransferase 7)
- KDM5C (lysine demethylase 5C)
- KMT2A (lysine methyltransferase 2A)
- LOXL2 (lysyl oxidase like 2)
- MIR31 (microRNA 31)
- NFYB (nuclear transcription factor Y subunit beta)
- OAZ1 (ornithine decarboxylase antizyme 1)
- OAZ2 (ornithine decarboxylase antizyme 2)
- PGR (progesterone receptor)
- PHF8 (PHD finger protein 8)
- PPIE (peptidylprolyl isomerase E)
- PSMC5 (proteasome 26S subunit, ATPase 5)
- RAG2 (recombination activating 2)
- RUNX1 (RUNX family transcription factor 1)
- SETD1A (SET domain containing 1A, histone lysine methyltransferase)
- SETD7 (SET domain containing 7, histone lysine methyltransferase)
- SPI1 (Spi-1 proto-oncogene)
- STAT3 (signal transducer and activator of transcription 3)
- TAF3 (TATA-box binding protein associated factor 3)
- TBP (TATA-box binding protein)
- VDR (vitamin D receptor)
- VHL (von Hippel-Lindau tumor suppressor)
